peroxisomal biogenesis disorder
Homo sapiens, Alliance of Genome Resources disease annotations

A peroxisomal biogenesis disorder that has material basis in defects in PEX genes.

Identifier: DOID:0080377
Synonyms: peroxisome biogenesis disorders
Parent terms: is a peroxisomal disease
Child terms with annotated genes: peroxisome biogenesis disorder 2A (2); peroxisome biogenesis disorder 3A (1); peroxisome biogenesis disorder 4A (1); peroxisome biogenesis disorder 5A (1); peroxisome biogenesis disorder 6A (1); peroxisome biogenesis disorder 7A (1); peroxisome biogenesis disorder 8A (1); peroxisome biogenesis disorder 10A (1); peroxisome biogenesis disorder 11A (1); peroxisome biogenesis disorder 12A (1); peroxisome biogenesis disorder 13A (1); peroxisome biogenesis disorder 2B (1); Heimler syndrome 1 (1); Heimler syndrome 2 (1); peroxisome biogenesis disorder 1B (1); peroxisome biogenesis disorder 3B (1); peroxisome biogenesis disorder 4B (1); peroxisome biogenesis disorder 5B (1); peroxisome biogenesis disorder 6B (1); peroxisome biogenesis disorder 7B (1); peroxisome biogenesis disorder 8B (1); peroxisome biogenesis disorder 9B (1); peroxisome biogenesis disorder 11B (1); peroxisome biogenesis disorder 10B (1); Peroxisome Biogenesis Disorder, Complementation Group 14 (1); Zellweger syndrome (19)
Evidence codes: IEA electronic annotation

Associated genes (7):
- PEX1 (peroxisomal biogenesis factor 1): implicated via orthology, IEA based on PEX1 (Sce)
- RHOC (ras homolog family member C): implicated via orthology, IEA based on Rho1 (Dme)
- PEX5 (peroxisomal biogenesis factor 5): implicated via orthology, IEA based on Pex5 (Dme)
- PEX5L (peroxisomal biogenesis factor 5 like): implicated via orthology, IEA based on Pex5 (Dme)
- PEX6 (peroxisomal biogenesis factor 6): implicated via orthology, IEA based on PEX6 (Sce)
- RHOB (ras homolog family member B): implicated via orthology, IEA based on Rho1 (Dme)
- RHOA (ras homolog family member A): implicated via orthology, IEA based on Rho1 (Dme)

Further genes annotated to more specific terms (16):
PEX10 SCP2 PEX12 PEX19 PEX7 PHYH PEX11B NR5A1 PEX3 PEX2 PEX26 ABCD3 PEX14 PEX16 IL2 PEX13
